# POU6F2 (POU class 6 homeobox 2)

Organism: Homo sapiens
Source: ChEA3 tissue library, circulatory
Content: genes co-expressed with the factor in samples of this tissue

Co-expressed genes (300):
C19orf84, RP11-88E18.1, TDO2, HK3, HNRNPH3P1, CTD-2218K11.3, CCR2, IGLV3-19, RP4-682E18.1, SERPINB13, OR51E1, TPSAB1, CD1D, GABRR1, TMIGD2, PDHA1P1, HEATR9, AC005077.7, CACNA1D, MTND6P32, TPH1, RP11-64C12.7, RNASE6, KRTAP4-2, GRHL1,
RP11-128B16.5, RNASE2, MTND6P18, RP4-569D19.5, RPSAP48, UBASH3A, CAMP, RBISP2, RP11-802O23.4, SEMA5B, MTND4P14, RP11-268I9.1, RP11-483E23.2, ZNF630, IGHV3-20, IGHV3-7, IGHV4-61, TRGJ1, TRGJ2, FCGR2B, MAFF, IGLV7-46, RP11-5P18.1, CTD-2007N20.1, MRPS10P1,
FABP5P14, PTTG2, RP11-235D19.2, SIGLEC12, AC009299.4, RP11-3J10.7, RPL21P32, CD72, IGHV3-11, ADAM3B, AC079807.3, TRBV2, LRRC69, OR5D3, IGLV4-60, ECRG4, ADAM30, BHLHE22, NEFMP1, TRGV1, KLRF1, RP11-386B1.1, NKX2-8, ANKRD66, EIF5P2,
UBL5P1, MFSD6L, EGFL6, FABP5P12, RP11-813B8.1, OR56A7P, TAAR4P, GAPDHP53, GOLGA6L16P, RP11-347H15.6, KRTAP10-13P, MTCO1P4, IGLV1-40, AC009965.1, IGHV4-55, WDR95P, SLC22A6, TBXT, RP11-974F13.5, MTND6P15, ENPP7P13, PRSS2, IGHD3-9, TRAV23DV6, TRBV6-2,
RP11-665E10.1, RNF168, AC008984.5, OR7E156P, TRMT112P4, TMEM95, RP3-425C14.7, SNRPGP14, HEPACAM, KRT18P46, MMP7, SNRPGP20, HLA-DQB2, RP11-795A2.3, MUC4, MTCO2P4, RPEP5, RP3-468K18.7, CMA1, HHLA1, AC131056.6, IGLV2-14, MTCO1P43, RP3-406C18.1, OR7A1P,
RP11-797H7.6, RP11-278L15.3, IGLV10-54, GRP, CCDC175, RP11-12K11.1, SALL1P1, AP006288.1, GU182351.6, TRAV28, CTD-3093B17.2, RP11-297K7.1, RP11-646J21.7, WASF5P, IGFN1, MTND6P9, AC104306.4, TRDV2, RP11-471L13.3, MTND4P1, CTD-2060F24.1, MUC3A, RP11-96F8.1, GGTA1P, CSF2,
RP11-200A13.1, CETN1, RP3-468K18.5, RP11-561N12.8, SNRPGP11, TSPY2, RP11-404F10.6, RP11-44M6.3, MRPS21P2, CH17-219N22.1, LRRC63, ZAN, LILRA4, PDE11A, PAGE5, CTD-2165H16.3, RP4-808O4.2, P2RX7, CYCSP48, H4C12, RP11-160K17.1, RP11-407N17.2, AC008834.2, RP11-316E14.2, SLC13A5,
TRAJ49, TRBV3-2, FCAMR, IGHV3-47, AL023875.1, RP11-163O19.10, WASF1P1, CLIC4P1, RP11-252I14.1, CRYGA, RP11-568J23.7, OR51A1P, FAM197Y1P, IGLV3-24, MRPL57P1, PHKG1P4, ELOCP11, ELOCP16, IGKV1-16, RP4-725K1.1, CHCHD3P3, REG1CP, CTD-2083E4.5, RHOQP3, CABP2,
RP11-866E20.1, RPL35AP3, RP11-1217F2.17, OR2A15P, SPG7, RP11-16E23.4, MTCO1P9, HLA-DMB, PGA3, MSX1, GFRA4, RP11-505O17.1, FAM166AP9, MTATP6P20, VN2R17P, DNAI2, IGHV3-33, HSPD1P6, SLC25A37, Z95114.7, CCDC102B, IGLV1-47, RARRES2P3, CES1P2, DPPA4,
RP11-756D7.1, AC079199.2, CROCC2, RP11-49G2.4, CASKP1, CCL17, SPTLC1P2, ADAM6, MEIKIN, RP11-65B23.3, DNASE1, CYCSP17, IL10RA, RP5-892F13.2, AC006022.4, PLA2G7, IGLJ3, RARRES2P5, RP1-169I5.4, RP11-481K16.2, RPS27P5, SRIP1, MTND2P21, APOC4-APOC2, OR2L9P,
TEX12, TSLP, SF3A3P1, KMO, OR52M2P, AC018693.5, GMFB, CENPC, SERPINE3, OR6N1, KIR2DS2, SLC22A1, MTND2P14, SPACA5, IFNK, FBXL18, MTCO1P20, PGM5P2, PTH2, NDUFV3, DAO, HNRNPDP2, RP11-474L11.5, AC092580.2, NDUFA5P10,
TPRX2, CTD-3006G17.2, CACNA1F, PHB1P17, TRBV18, CNGA2, RP3-340H11.2, PPARA, IGLC1, IGKV1-6, CYP7A1, OR3B1P, RP11-134E15.2, TRAJ47, NPL, MTND4P5, GNLY, RP11-252C24.2, IL19, RP11-698E18.1, OR8U3, MGAT4EP, SPINK1, OR52P2P, RP11-419L20.2
